sphingosine biosynthetic process
Arabidopsis thaliana, Gene Ontology annotations

The chemical reactions and pathways resulting in the formation of sphingosine (sphing-4-enine), trans-D-erytho-2-amino-octadec-4-ene-1,3-diol, a long chain amino diol sphingoid base that occurs in most sphingolipids in animal tissues.

Identifier: GO:0046512
Synonyms: sphingosine anabolism; sphingosine biosynthesis; sphingosine formation; sphingosine synthesis
Parent terms: is a sphingosine metabolic process; is a diol biosynthetic process; is a sphingoid biosynthetic process
Aspect: biological process
Evidence codes: IBA biological aspect of ancestor; IDA direct assay

Genes annotated directly (1):
- LCB2 (long chain base2): acts upstream of or within, IDA PMID:11726713 | involved in, IBA

Genes annotated directly: involved in, IBA (8):
AT1G07380 AT2G38010 AT3G48790 AT5G58980 LCB1 SPHK1 SPHK2 SPT1
